Gene set: prostate cancer
Species: Homo sapiens
Database: Enrichr library OMIM Expanded
Set type: genes associated with a disease
Resource: http://www.omim.org/downloads

Genes (106):
- ADCY1 (adenylate cyclase 1)
- ADCY2 (adenylate cyclase 2)
- ADCY5 (adenylate cyclase 5)
- ADORA2A (adenosine A2a receptor)
- ADRB2 (adrenoceptor beta 2)
- AHR (aryl hydrocarbon receptor)
- AIP (AHR interacting HSP90 co-chaperone)
- AKAP13 (A-kinase anchoring protein 13)
- APC (APC regulator of Wnt signaling pathway)
- ARHGEF4 (Rho guanine nucleotide exchange factor 4)
- ARNT (aryl hydrocarbon receptor nuclear translocator)
- AXIN2 (axin 2)
- BRCA2 (BRCA2 DNA repair associated)
- BUB1 (BUB1 mitotic checkpoint serine/threonine kinase)
- CAV1 (caveolin 1)
- CAV3 (caveolin 3)
- CCND1 (cyclin D1)
- CD82 (CD82 molecule)
- CDK1 (cyclin dependent kinase 1)
- CDX2 (caudal type homeobox 2)
- CEBPA (CCAAT enhancer binding protein alpha)
- CGA (glycoprotein hormones, alpha polypeptide)
- CHEK2 (checkpoint kinase 2)
- CREB1 (cAMP responsive element binding protein 1)
- CREBBP (CREB binding lysine acetyltransferase)
- CRHR1 (corticotropin releasing hormone receptor 1)
- CSNK2A1 (casein kinase 2 alpha 1)
- CSNK2A2 (casein kinase 2 alpha 2)
- CTBP1 (C-terminal binding protein 1)
- CTNNB1 (catenin beta 1)
- CXCR2 (C-X-C motif chemokine receptor 2)
- DRD1 (dopamine receptor D1)
- DRD2 (dopamine receptor D2)
- EGFR (epidermal growth factor receptor)
- EHBP1 (EH domain binding protein 1)
- ELAC2 (elaC ribonuclease Z 2)
- EP300 (EP300 lysine acetyltransferase)
- EPHB2 (EPH receptor B2)
- FOS (Fos proto-oncogene, AP-1 transcription factor subunit)
- FUS (FUS DNA/RNA binding protein)
- GIPC1 (GIPC PDZ domain containing family member 1)
- GNAI2 (G protein subunit alpha i2)
- GNAQ (G protein subunit alpha q)
- GNAS (GNAS complex locus)
- GTF2B (general transcription factor IIB)
- HDAC2 (histone deacetylase 2)
- HIP1 (huntingtin interacting protein 1)
- HMGA2 (high mobility group AT-hook 2)
- HNF1A (HNF1 homeobox A)
- HNF1B (HNF1 homeobox B)
- HNF4A (hepatocyte nuclear factor 4 alpha)
- HOXB13 (homeobox B13)
- HPC10 (Prostate cancer, hereditary, 10)
- HPC14 (Prostate cancer, hereditary, 14)
- HPC15 (Prostate cancer, hereditary, 15)
- HPC3 (Prostate cancer, hereditary, 3)
- HPC4 (Prostate cancer, hereditary, 4)
- HPC5 (prostate cancer, hereditary, 5)
- HPC6 (Prostate cancer, susceptibility to)
- HPC7 (Prostate cancer, hereditary, 7)
- HPCQTL19 (Prostate cancer aggressiveness quantitative trait locus on chromosome 19)
- HPCX1
- HPCX2 (Prostate cancer, hereditary, X-linked 2)
- HSP90AA1 (heat shock protein 90 alpha family class A member 1)
- IGF1R (insulin like growth factor 1 receptor)
- IQGAP1 (IQ motif containing GTPase activating protein 1)
- JAK1 (Janus kinase 1)
- JAK2 (Janus kinase 2)
- KLF6 (KLF transcription factor 6)
- KPNA2 (karyopherin subunit alpha 2)
- LHB (luteinizing hormone subunit beta)
- LHCGR (luteinizing hormone/choriogonadotropin receptor)
- MAD1L1 (mitotic arrest deficient 1 like 1)
- MEN1 (menin 1)
- MSMB (microseminoprotein beta)
- MSR1 (macrophage scavenger receptor 1)
- MXI1 (MAX interactor 1, dimerization protein)
- NCOR2 (nuclear receptor corepressor 2)
- NFKB1 (nuclear factor kappa B subunit 1)
- NHERF1 (NHERF family PDZ scaffold protein 1)
- NR2F1 (nuclear receptor subfamily 2 group F member 1)
- OPRD1 (opioid receptor delta 1)
- PCAP (predisposing for prostate cancer)
- PIK3R1 (phosphoinositide-3-kinase regulatory subunit 1)
- PLAG1 (PLAG1 zinc finger)
- POU2F1 (POU class 2 homeobox 1)
- PPARA (peroxisome proliferator activated receptor alpha)
- PPP2CA (protein phosphatase 2 catalytic subunit alpha)
- PRKACA (protein kinase cAMP-activated catalytic subunit alpha)
- PTEN (phosphatase and tensin homolog)
- PTGIR (prostaglandin I2 receptor)
- PTK2 (protein tyrosine kinase 2)
- PTPN13 (protein tyrosine phosphatase non-receptor type 13)
- PTPRK (protein tyrosine phosphatase receptor type K)
- PTPRU (protein tyrosine phosphatase receptor type U)
- RELA (RELA proto-oncogene, NF-kB subunit)
- RGS18 (regulator of G protein signaling 18)
- RNASEL (ribonuclease L)
- SMAD1 (SMAD family member 1)
- STAT3 (signal transducer and activator of transcription 3)
- TFAP2A (transcription factor AP-2 alpha)
- THRA (thyroid hormone receptor alpha)
- TSHB (thyroid stimulating hormone subunit beta)
- TSHR (thyroid stimulating hormone receptor)
- VIPR1 (vasoactive intestinal peptide receptor 1)
- ZFHX3 (zinc finger homeobox 3)
